PMC4496359-oncotarget-06-10335-s001.pdf-0-STK33 STK33
Homo sapiens, Enrichr library Rummagene kinases

Study: PMC4496359
Set type: gene sets mined from supplementary tables of open-access papers
Resource: https://rummagene.com/

Genes (14):
AP3B1, CUL5, DIP2C, DUSP4, FHIP1B, GAPDH, GPS1, HSPA1L, IL33, KCNS2, PCNA, PDLIM4, UACA, ZCCHC14
